Organism: Homo sapiens
Source: ChEA3, ARCHS4 co-expression library
Content: the 300 genes whose expression follows the factor's most closely across public RNA-seq samples

Co-expressed genes (300):
CA5A, SLC35E3, ZNF793, FAM221A, ZBTB8B, ZNF556, GEMIN6, RPS6KA5, ZNF506, ZBTB8A, TSLIG3C, ZNF891, NPFFR1, MPV17L, TLCD2, ZNF445, ZNF554, HERC2P8, HERC2P5, ZNF713, CCDC122, LRRC57, TRIM72, AP4S1, ZNF8,
TCF23, TRIM73, ACBD7, TCEANC2, MCF2L2, ZNF431, HCAR1, NMNAT1, ZNF70, TMEM266, MORN3, TMEM192, PKD1L2, NANOG, ORC6, CNKSR3, SLC9A4, C5AR2, ORC4, KIR3DX1, WTIP, ZNF26, EFCAB11, XPNPEP3, METTL21A,
SH2D3A, GJC1, ZNF774, OR7D2, BCAS4, CYSLTR1, PEX26, HNRNPA1P54, GTF2IRD2, ZNF716, ZNF829, OPHN1, ZNF383, OLA1P3, METTL2B, OPA3, ZNF665, ZNF382, HELB, PGBD4, PCDHA4, TSPAN10, MRPS17P1, TMEM212, C2CD3,
ADAMTSL3, RASGRP3, SLC25A16, WDPCP, PCDHB1, CATSPERG, EBPL, MGAT4C, AGO3, NUGGC, GABPB2, GLB1L3, RNFT2, IZUMO2, SPIRE2, DAPK2, TAF8, KPNA5, P2RX5-TAX1BP3, SKA1, ATP1A4, SHISA9, ZNF674, TSSC2, PCDHGA6,
HINFP, ZNF320, PSPN, PPP5D1P, XKR9, DAND5, RILPL1, ZNF562, NEK5, CNR2, CCDC150, ZKSCAN3, SCAND2P, SPRYD4, ASB3, TMEM105, NOL9, SLC27A5, RBM22P2, ZNF814, ADGRD2, RPP14, ACOT11, OLA1P2, MOGAT3,
ZBTB3, USHBP1, MTO1, IHO1, SPC25, SCLY, FAM228B, ZNF785, ZNF101, PDE4C, DMC1, ADAMTS4, OR7E94P, ZNF766, FAM227A, PRR19, CFAP92, KIF6, ZNF724, CFAP69, POLR2J3, LINC02210, HTN1, ZNF90, CCNB3P1,
AP1M1, ZNF587, IDO2, TERB1, SPINK9, ZBTB25, ZNF726, ZNF273, MARVELD3, NUCB1, USP8, ZDHHC24, ATP6V0A2, UBXN2A, TFAP4, CHAF1B, KCTD19, RHBG, TOGARAM2, ABCC9, TMEM213, MTFMT, SFXN2, PTGR2, ZNF844,
CLN3, EFCAB12, SPATA6L, CCDC125, AFG2A, DMAC2L, ZNF843, GK5, CEACAM22P, RDH13, RPAP2, KCNG4, RAD51D, OPRD1, ELOCP33, SUZ12P1, LRRC36, MPLKIP, CLN5, GPR82, TBC1D8B, ZNF788P, SPACA6, HYKK, INTU,
SDF4, CYB5R5, CFAP74, PCBD2, FBXO48, ZNF283, MSH5, ZNF675, CMC2, DHODH, IFT22, LYRM4, SLC60A2, MMS22L, PIF1, MYLK3, ISY1-RAB43, COX18, ZNF490, SLC52A1, PTGES3L, PLEKHD1, EXOSC6, RAB1B, F2RL3,
CFAP54, RPS6P20, LRRD1, MINK1, DLEU1, ASPA, ZNF99, FRK, PDZD7, ASB18, SLC36A2, NSRP1, APH1A, PXMP4, SLC26A8, L2HGDH, MAPKAPK5, KLHL33, DFFA, IRGQ, MIPOL1, MTND4P30, PAAF1, HYPK, MANSC1,
KIAA1328, GALR1, GOSR1, PDCD6IPP2, FOXL2NB, ZSWIM1, STMND1, CHRNA7, PCDHA9, LRRC74B, INO80C, GNRHR2, SACK1F, ZNF527, GANAB, ZNF557, ODF2L, PCSK7, H2BC26, WFDC1, ZNF519, ZFP42, GTF2IP7, SLC14A2, PROSER3,
ATXN3, FAM110D, CA5B, POLN, SEC61A1, LRCH3, BNIP3P28, TOR1AIP2, BNIP3P37, CYP27C1, SFT2D2, CHMP4B, FAAP24, SLC28A2, NOS1, TTC7B, ZNF791, PLCXD1, SZRD1, CENPK, TYW5, GNB1, NFE2L1, SLC35A3, GRINA

Transcription factor: ZNF850 (zinc finger protein 850)
